# King Denborough syndrome

Organism: Xenopus laevis
Source: Alliance of Genome Resources disease annotations
Evidence codes: IEA electronic annotation

A myopathy that is characterized by distinctive facies, ptosis, downslanted palpebral fissures, widely spaced eyes, epicanthal folds, low-set ears, malar hypoplasia, micrognathia, high-arched palate, clinodactyly, single palmar crease, pectus excavatum, winging of the scapulae, lumbar lordosis, and mild thoracic scoliosis. Pathogenic variants in RYR1 have been found in some individuals with King-Denborough syndrome.

Associated genes (2):
- ryr1.L (ryanodine receptor 1 (skeletal) L homeolog): implicated via orthology, IEA based on RYR1 (Hsa)
- ryr1.S (ryanodine receptor 1 (skeletal) S homeolog): implicated via orthology, IEA based on RYR1 (Hsa)

Identifier: DOID:0080990
Synonyms: Anesthetic-induced malignant hyperpyrexia in children; King syndrome
Parent terms: is a autosomal dominant disease; is a syndrome; is a myopathy; is a malignant hyperthermia
